Organism: Homo sapiens
Source: ENCODE eCLIP, as collected in the RBP Gene Set Collection v1.0
Content: genes whose RNA carries reproducible eCLIP peaks of the protein in the named cell line

Bound RNAs (3551):
BAIAP3, DIAPH1, TTC13, NCSTN, CCT8, KDM4C, SARS2, CLASRP, PPP4C, ATF1, TBC1D22B, SETDB1, NAA35, GNB1, ZNF445, DDX41, ANKS1A, FADS1, RAF1, SGTA, DDIT4, SLC1A5, SPTBN2, SORT1, MPC1,
WDR62, NOP56, RGL2, SNORD14D, BSDC1, SHC1, HMGCR, WDR1, NFYC, STRIP1, EIF3K, USP16, NDUFV1, ABCF1, DAPK3, USP21, NELFB, CANX, ABCB10, ATAD2B, CBX6, SLC2A1, SLC38A5, CORO1C, PHF8,
IPO11, POLM, GET4, TSLIG1, PFN1, PGGHG, SAR1A, CYB5R3, RAN, TENT4A, KRTCAP2, MATK, PNKP, MACO1, MIR937, HNRNPH3, CDC42BPG, TMEM209, WDR36, CERS2, PHAF1, HDAC7, ZC3H7B, BRAF, NDUFS6,
ANO9, MTX2, SNORD20, CDC20, SEPTIN2, RTCA, GNG5, ZNF274, TARS1, EIF4E, ZCCHC7, PRC1, INPP4A, YES1, SRCAP, B4GALNT4, CENPX, TEAD1, PRKAR1A, RNU2-64P, CAMTA2, FANCE, FDPS, PARP12, DENND1B,
SNX14, LRP8, CBX8, PTPRVP, BTF3L4, FBXO7, DPH1, HDLBP, PRCC, TRIM4, HEPH, YTHDF3, TFR2, DOCK11, TTYH3, SNORD2, SLC25A42, ANTXR2, NPEPPS, STK26, WDR27, LMF2, DNAJC2, PLEKHA5, USP42,
PPM1B, SKIC3, TMX2, SKI, UBE2M, ACTN4, WASH7P, MRPL12, XPO5, MRPL4, EXOC1, FHOD1, PPA1, SLC7A1, ASB8, NRBP2, GCAT, WDR48, ACCS, CNOT4, ZNF787, ATP2C1, TP53, RBMX, RAD21,
MIR6884, ABCD4, ICA1, PDCD5, SNORD62A, PDCD6-AHRR, FAM50A, PIK3CB, NEMF, ADIPOR1, ZNF800, LUC7L3, PPP1R8, RUFY2, UBE2S, SNORD89, PKD1P6, DNAAF3-AS1, ANKMY2, RIMKLB, FBH1, NAPA, FH, RNF166, ASPSCR1,
ANKRD52, MLST8, PAXX, ZNF383, FASTKD4, NEU3, ZNF511-PRAP1, LINC01203, FAM13B, ATP2A2, SNORD14A, SSR4, KHDRBS1, SLX1A-SULT1A3, PLK1, WAC, MEIOB, C6orf136, BCLAF1, NUCB1, INO80E, UBE2Z, TMA16, SUZ12, CTSA,
LY6G5B, PMF1-BGLAP, CLSTN1, DPH7, CTSB, MNMIP1, PITPNB, VPS29, TAF6L, ESYT2, SNORA78, CLPTM1, ROCK2, SLC12A4, EMC2, VAPA, SSB, BLVRB, NSMF, QSOX2, NSFL1C, ITGA2B, FANCD2, SNORD19C, PCCB,
ANAPC5, SSX3, CERCAM, PRKDC, ZMIZ1, CELF1, ST8SIA6, STING1, SHKBP1, REV1, TMEM38B, AGAP1, EXOC3, GTPBP3, ATP5F1A, RBM10, KIF14, TMEM39A, ANKRD12, POLR2C, KLHDC4, TRAF4, YRDC, AGPAT4, SPC25,
TMBIM6, DYRK3, EEIG2, POLR2B, MIR6732, RABGGTB, VPS13C, RAB12, RBM28, USP14, CKAP5, DYNC2I1, RNU2-33P, IDH1, GGA2, PDLIM7, ARID2, SLC16A1, SART1, ARHGEF2, CCDC136, ORC2, SPSB3, ODF2, PDXDC2P,
HEATR5B, PPP1R12C, TRAPPC12, PITRM1, INPP5B, CDK9, TPTEP1, SACM1L, SETD2, CNOT1, OVCA2, GYPA, GRK2, DLGAP5, GOLGA3, KRABD3, MTREX, RPL6, MIER2, MRPL48, GTPBP1, KNTC1, LBR, ZNF496, PAK4,
POMP, SNORD60, SNORD57, NPRL2, IMMP2L, GSK3A, PPAN, DBF4, WDR6, ARHGEF12, PISD, NUP205, GPANK1, TRAPPC14, RPUSD4, EPS8L2, DVL2, RNMT, AURKAIP1, ELOA, TRPC4AP, ATXN2, PLXNB2, CASP9, CDKAL1,
PAXIP1-DT, CCDC14, MTHFD1, VMP1, GSPT1, LSM14B, DENND4B, LDB1, NF1, RPS8, METTL26, ALDH1A2, ATF4, DVL1, HGS, TXNRD1, CCNC, RNU2-2, MED15P8, CAPZB, AHCYL1, TRIP10, DCAF7, ZCCHC14, EEF2,
PTP4A3, BDP1, PLK3, PSME3, ING3, HNRNPLL, ATG2A, ARIH1, STARD3, SMARCAD1, ETFA, CR1L, KIDINS220, CHID1, HCLS1, CEP131, CWC22, GLB1L2, TNPO2, REPIN1, ABCB6, CDC42SE1, THAP9-AS1, EIF1AX, MIR939,
MYO9B, ERCC2, PI4KB, RCE1, STAT5B, FBXW2, ACO2, UNC45A, CENPK, POLR2G, MED10, SNORD11B, ASIC3, AKAP8L, OPA1, GPS2, SCARNA12, EOLA2, CCNDBP1, OGT, COCH, GUK1, SMARCE1, ADD1, MIR3940,
SPTA1, TP53BP1, FOXK1, MIR943, KLHL17, TMEM50B, HMGA1, QKI, DIP2A, GUSBP18, USP6NL, S100PBP, CDC37, DDX3X, AARSD1, AMBRA1, P4HA2, TMEM59, GSS, CIZ1, RARS2, DDX17, CDK5RAP2, TMBIM1, BIRC6,
ZNF451, INTS11, MFN2, RASGEF1A, PPAN-P2RY11, RBBP5, HNRNPH1, DPAGT1, H2BC15, TCOF1, PSMD6, HINT1, ZNF689, ZNF76, NCOR2, FIGNL1, CUL4A, SGK1, CTC1, USP35, MRPS22, ATP5F1D, CAPN1, ACAA1, SLC4A2,
RCCD1, TMEM259, EML3, LRCH1, MALAT1, TMOD1, RHOBTB3, U2, KDELR2, SON, ULK1, NPIPA1, ADISSP, ADCY7, C1orf167, LINC00910, FBXO11, CEP72, FKBP5, DCAF15, HTT, DROSHA, COMMD3-BMI1, REEP4, THUMPD3-AS1,
BRPF1, SNORD93, PAQR3, MDC1, SSX2IP, SCRIB, KIF1B, LNPK, TAOK1, ATAD3A, PUM1, AGO2, VASP, CNOT3, NDUFAF5, CHD2, PIEZO1, ARGLU1, NFKBID, ZUP1, ANKHD1-EIF4EBP3, ERGIC3, PEDS1, DHX36, LMNB1,
BRD4, SNORD98, FLNC, MIR6766, PUF60, AAMP, PTPN12, DMPK, C22orf39, SLC25A25, SYNJ2, NUMA1, CMIP, GFUS, TPRA1, RNF213, SPACA6, EPB41L5, PAF1, ARPC2, SLC37A3, AFMID, FBXW5, FGFR1OP2, PRKRA,
APBA2, PTP4A2, MDN1, NOAZFP, AGRN, INTS1, PSMA3, PKD1P6-NPIPP1, PIH1D1, C16orf95, DGCR8, PNCK, RAD54L, EIF4H, LPIN3, NUP153, RTEL1-TNFRSF6B, PHF23, KMT2C, PIM1, EXO1, CHERP, SERINC1, HAGHL, EIF5A,
EIF3G, ATG4B, RBIS, KRT8, SCARB1, ITGAV, HES4, ELMO3, MAU2, SNORD121B, SFXN1, UNC50, NOP53, PPP6R1, BUD23, CAMSAP1, SF3B4, PYCR2, DDX5, CDC42, MAD2L2, SFPQ, PARP2, SMAD5, SETD5,
MIR6741, TRIM11, RING1, RDH13, MAP3K2, TSPAN17, EFR3A, IMPDH1, RAD23A, PABPC1, MCRS1, EEF1G, GMPPA, EPHB6, NUP188, GAPDH, KAT2A, ANXA5, SOCS2, GRN, UNC13D, ANXA11, KMT5C, CAB39, MTF2,
TPM3, PCM1, CREG1, SH3BGRL3, INSIG2, LPIN1, MYL6B, DLG1, FBXO42, ELP1, TRPM7, ZNF692, NUS1, RNU6-33P, CCDC88A, MPP1, IMMT, NR2C1, METAP2, TUBGCP6, SBF1, FBRSL1, PSMD14, AVL9, PPIA,
XPOT, IGF2R, NPAT, TMPO, GABPB1-AS1, HDAC6, CHURC1-FNTB, EMC8, CACYBP, ABHD2, PHF12, PLAUR, KRR1, FLVCR1, SZT2, GRTP1, C21orf58, FERMT3, TK1, NAA10, ACIN1, NUDT4, TAPBP, TSC22D2, COX7C,
C19orf48P, MAN1B1, RTEL1, SNORD24, TRABD, CPSF4, SLC6A6, POP4, ORC1, DGKQ, CASP2, SEMA4B, RNH1, TUT4, SNORD15A, JMJD1C, NBN, SPDYA, SNRPC, GAPVD1, SEC61A2, GTF3A, SLC29A2, VILL, MKRN2,
SLC22A5, GRHPR, KDM5C, ZNF335, ID3, HBG1, DUSP13A, ADAMTS14, RILP, ZWINT, TMED4, TAF1, CDK1, RBM39, HSPA8, PC, PMPCA, ATP5F1B, PRPF38A, NONO, CCT3, TBCD, CDYL, TNPO3, SMYD3,
PLOD1, MIR1229, INTS3, RPS15A, ABHD14A-ACY1, EIF4G2, FANCL, TFG, SMARCC2, SLC25A5, PPP3R1, ZDHHC7, GDPD5, P4HB, COLGALT1, DNAJB12, C2CD5, G3BP1, KLC1, BLZF1, RPS15, SNRPA1, HBE1, TCAM1P, TMEM63B,
MED24, RAB14, TALDO1, CEP250, SEC61B, PAM16, SHCBP1, MAPK8, HBG2, SPAG5, CUTA, TRNAU1AP, ZRANB2, CSDE1, SHPRH, SMAP2, ZNF326, LAMTOR5, C1orf159, ZNF217, CAPZA1, AKAP9, CCNG1, BUB1, RRAGB,
ABCC1, MIR6793, PAN2, SNORD117, AKAP17A, YBX3, UBE2L3, DEK, BEX2, KMT5A, TACC3, ZNF518A, PSMC6, LDLRAP1, NUCLEOLIN, CUL1, RHOT2, UCKL1, NOL10, NUP93, PITHD1, VPS41, PTMA, STAT2, CAMKK2,
CHD1, ARHGAP33, SQSTM1, SEMA4C, RABEPK, SNORD70B, LRBA, TOMM40, PIP5K1C, OFD1, WDR74, ENOSF1, AARS2, CLUH, SELENOH, ANKRD10, NUF2, CSK, ST6GALNAC4, FTL, ARHGAP45, TIAL1, SNORD10, ARL4A, ELL,
TRAF2, PAXBP1, BAG6, GPBP1L1, MMADHC, INTS2, MFGE8, ACY1, PREB, GRB10, DCTN1, NARS1, TNIP1, NUP155, BBC3, GLS, NUDCD3, SNHG22, CEP104, RPS3, CYTH2, FANCA, MAX, PSMD8, DNAAF9,
SUSD1, MIR6875, MYSM1, KRT18, TMEM63A, RNU2-29P, LASP1, MIR6739, EIF4A1, ARHGAP11B, RNF149, NMD3, EIF3F, EME1, PGK1, NSD2, PDE8A, GSTM2, RSAD1, CSNK2A1, ACSL3, DCP1A, AIRIM, TSNAX, RENBP,
ABCA7, MTR, CCDC91, SLC25A29, CDC25C, DGKZ, CLINT1, ILKAP, SUCO, TJP1, SLC25A13, JMJD7-PLA2G4B, KDM6B, MBOAT7, ECI1, TARBP2, SRRM1, CCNA2, PRRC2B, HERPUD1, ARFGEF2, TMED9, PIGG, PGAM1, RUVBL2,
ATP5F1C, CCHCR1, PANK2, IK, AUP1, REXO2, ARHGEF1, VRK1, ROMO1, SLC25A39, DNMT1, CIC, HSF1, IPO9, GBF1, RABL6, CAPN7, MTFR1, PTMS, PPIF, SDHAP2, ANKRD11, AP3D1, MEAF6, WNK4,
MTCH1, HM13, PANK4, GLB1, JADE1, DOT1L, TTK, CARHSP1, PSMC4, GTF2IRD1, SNRNP70, RPL35, SEPTIN5, AP3B1, COX6B1, RBL2, EIF4A3, TM9SF2, HSPG2, ARFRP1, AK2, KCTD3, MTCL2, R3HDM4, TRMT11,
ATP2A3, KTN1, COPS7B, PTPA, RAB11FIP1, LTBR, RPL7A, ZFHX3, ANO8, BAZ2A, SRSF3, PDPK1, SNORD9, MAP4K5, CCDC159, DDX51, SMYD2, GGA3, ANKRD28, LENG8, KIF5B, RBM3, RPL17-C18orf32, NAP1L4, RNF31,
LIG1, PAQR7, FRYL, FBXL6, HUWE1, TRIT1, ZGRF1, RNF34, CD63, RPL7, ARPC4-TTLL3, DMTN, TM7SF3, HYCC2, RBM6, AHSA2P, GS1-600G8.3, CPNE7, SKIC2, CTPS1, VEGFA, NAE1, TNPO1, PHGDH, TRIOBP,
RPL12, RNU2-68P, PBX2, STIP1, ABL1, MIIP, C6orf89, GOLGA2, ARVCF, ASAP3, TTC17, TLN1, RPL13A, CRY1, WDR77, RIT1, SNRPE, SLC25A36, ZNF83, LEPROT, TBC1D23, UHMK1, CCNT1, C2orf42, SUOX,
RERE, SLC2A4RG, AP2M1, TFRC, TCERG1, SRSF2, PRKACB-DT, GOLGA6L9, GOLGA4, FBXO31, GNAS, ZGPAT, SLC43A1, JMJD4, SLC3A2, SNORD63, UBE2K, ITGA5, E4F1, LBHD1, GADD45A, MTMR14, CHORDC1, ZSWIM8, SMC5,
UFM1, TLK2, NSUN2, EIF2A, DDX6, RPL10A, AQR, MAZ, MDM4, ALDOA, TOR1A, ARAP1, RRM2, MMUT, STAT5A, ATG2B, FAM133B, ANXA1, ZNF841, NFKBIA, DAP3, FAR2P4, CDKN1C, MRPL41, NOP14,
DIAPH3, GTF3C2, BRWD1, PPP1R10, PARP6, SENP3-EIF4A1, TMED10, SNHG29, RPS6KC1, LAMP1, PER1, PRPF3, CLIC1, VPS28, SH3GLB2, ARHGAP12, EEF1E1, GRAMD1A, SSBP1, KEL, AP5Z1, HOXC6, MCM7, YIF1A, PICALM,
TNS1, BCL2L2-PABPN1, AIG1, NOC4L, SIN3B, DUSP13B, UBE2T, PPP2R1A, HNRNPA1, MYO15B, INTS8, MIGA2, SRSF1, MAPK3, GTSF1, RNF187, PHF1, PLEKHG4, ENO2, PPP2R2A, ARRDC4, VPS53, CTR9, ABCF3, CCDC137,
WASH2P, GNL2, LRCH3, PEAK1, STRN, RAB11FIP3, KAT5, TCF12, RPL30, MTCH2, LGALS8, VCP, FAM20B, FKBP10, U2SURP, H3-3B, IFNGR1, RNPEP, RPS16, SH3BP5L, NCKAP1, PWWP2A, CAT, ANKHD1, SNORD99,
TMEM68, DCXR, MYO1C, DCTN2, LMBR1L, POLDIP3, NEAT1, PHF13, FAM120B, ANGEL2, HACL2, GRB2, CEP295, SIL1, KSR1, TEC, CD164, KDM1A, SGSM3, MRPL20, PLK4, NAMPT, RUFY1, NAPB, LTBP3,
RAB5B, NAP1L1, MCM3AP, CSNK1G2, SCAF1, PKP4, RPS20, RNU12, MED12, CCNH, CCNB1, SNORD101, HERC1, MCM8, DNAJC8, RICTOR, DTL, NECAP1, DAZAP2, GID8, FXYD5, KCNN4, ANKZF1, MATCAP1, CNOT12,
GPR107, GATAD2A, FAM3C, PDS5B, USF2, GPAT4, HIPK1, SKP1, MAP2K1, TRMT2A, SEL1L, PDS5A, PDIA6, DCAF6, ZNF511, PRSS21, FBXW9, TXLNA, NEK2, BRD1, USP19, C20orf96, ZNF785, YTHDF2, MLEC,
METTL3, DNAJC11, UBA2, USP34, ZC3H15, DAGLB, SENP6, SRSF7, TPM1, ACTN1, COPS6, MIA3, GSKIP, UBALD2, CHD9, TANK, TOM1, SDHB, NDUFA13, WASH4P, EIF2S2, EPG5, RAVER1, ATG4D, CS,
TRIM24, COPS3, PIDD1, CBFA2T3, HOXC9, ZMYM3, MBTD1, MXD4, HMGB1, MLH1, PPIL2, MICAL3, HNRNPDL, WDR3, TESC, ZDHHC14, LSM7, FZR1, ASXL1, NVL, RPL21, PYCR1, ENTPD4, LARP1, SCARNA7,
IDH3B, PSMD2, VMA21, RSF1, SCMH1, PRRC2C, EEIG1, ADGRV1, AMPD2, SASS6, MXRA8, C11orf98, MIR4668, LRSAM1, DDHD2, LYN, GDPD3, ARIH2, B3GALT1-AS1, ARMCX3, MCAM, YIF1B, GPR78, USF1, NEK1,
SMARCC1, BAHCC1, DLD, ATAD5, VHL, ENY2, TNRC6B, TAF8, POLDIP2, CPAP, UVSSA, SNAPC4, MIR6848, SH3GL1, HNRNPUL2, CLEC16A, NR1H2, STX2, MIDEAS, ATP6V1B2, GRK6, SGMS1, MZF1, NIPSNAP2, TOPBP1,
SLC71A1, ATP8B2, ZBTB4, SNORD3B-1, MLXIP, MED17, DDX1, SNORD4A, CPSF6, ARNT, RHBDD1, PRRC1, MINK1, TIMM44, IGF2BP3, ZYX, RPS21, JTB, AGPAT3, DHX30, TMEM181, RFC5, ZNF341, CLK2, PPFIA1,
TEX22, SIRT1, ESPL1, PRPF4, DPM1, NFIC, ELOC, OCIAD1, WRAP53, CSF1, MAGOH, TPTE2P2, MGRN1, SEL1L3, ZNHIT1, PAFAH1B2, SLX1A, ATN1, CABLES2, PABPN1, MOB1B, SRSF11, CROCCP2, GPAA1, KIF2A,
GNB1L, SF3A2, SREBF1, UFD1, UBR2, PUS7, ARL1, PLCB3, RACGAP1, FAU, CUL5, RPTOR, SPG7, ZNF592, LAS1L, WDR26, PIAS4, CKS1B, TAMM41, EIF2S3, HSF4, CEP44, SSRP1, RXRB, INPP5D,
CDCA3, SNX5, SSBP4, SLC7A6, GPX4, WARS1, ZC3H14, SF3A3, PRPF40B, SLC19A2, ZNF117, DNAJB14, SNORD43, PPP2R5D, XPO1, RIPOR3, YEATS2, ERCC3, COMT, SNHG9, GTF3C5, DUS1L, ACSM3, BSCL2, KMT2E,
ZNF384, CLK4, NARF, ZNF587, RPL14, ASB1, IL17RC, MTHFR, GSR, FNTA, SYTL1, KAT7, MAP4K4, RPL41, MYO19, PSMD9, STAG2, EEF2K, ACBD3, KDM2B, HACE1, PSME4, RUNX1, MACROH2A1, HNRNPUL1,
SNF8, TUBA1C, CD55, FKBP9, ZC3HAV1, ACLY, GALNT12, CLEC3B, SEC31A, HBS1L, ENDOG, SNHG15, MIR6883, SLTM, HAUS5, PRRC2A, ADH5, MED15, ELF2, IGF2BP2, SNX2, UBXN4, STRN4, SERPINB6, BLOC1S5-TXNDC5,
CHD8, CCDC200, C1orf122, BTK, TBKBP1, FTH1, RPL23A, RNF138, ADAM8, MLLT10, ARF1, RPS3A, ATP6AP1, ZNF333, EGLN2, CALCOCO2, GOLPH3, MARF1, ADNP, PAPOLA, MAT2A, ABCC5, KIF2C, PAK2, UBE2B,
TEX10, AHNAK, SAFB2, AGO3, SMARCA5, FAM3A, TSC1, HYCC1, DHX9, TOP2B, GNB2, LCP1, LAMP2, FAR1, PSAP, MROH1, ANAPC7, ARID4B, ERMAP, TRIM37, RSRC2, NMT1, CHTF18, BAZ1B, LAMA5,
PLRG1, NAA25, TXNDC5, CAPN2, RPL4, VARS1, TLCD4-RWDD3, EIF3D, PPFIA4, MED28, ELP2, UNC119, MAPK1, TP53BP2, AP4M1, SF1, THEM4, SP3, BCR, NCAPG, EGFL7, AKAP10, MCTS2, CHD1L, RCOR3,
MORC3, FAAP100, GSDME, CCAR2, KIF11, CEP152, DDX31, MVK, TFAM, ZNF638, RUBCN, DDX56, NCAPG2, SSR1, DENR, SNORD138, ACAD11, BUB1B, RPL27, TOP3B, KBTBD2, ZFYVE21, SSBP3, WDR45B, RESF1,
MRPL55, ATF7IP2, DELE1, SFT2D2, STK4, ADAM10, CYBRD1, HDGF, SMARCB1, PIF1, OSBPL9, PCYT2, PPIH, LSM5, PIM2, PCNX3, SMG9, DARS1, MYNN, MEIS2, MRPL22, KLHDC3, RACK1, ZEB2, FOXRED1,
AKT2, RPRD1B, SMPD4BP, SMAD4, OXLD1, SELENOI, TRAM1, DUSP1, NIPBL, DNM1, ITPR3, NUP214, MMS19, ANKRD23, CCDC125, ANKRD13D, CCNF, ATP6V0B, AURKB, CAPZA2, SNORD7, GTPBP2, AMD1, RPL17, MIR3618,
CPSF1, NDRG2, RC3H1, TROAP, HCFC1, CLASP2, CHASERR, LUC7L2, EHBP1L1, EIF2D, PTGS1, FNTB, OS9, HSPA5, GABBR1, C2CD2L, STX3, UBR4, PPP1CB, KHDC4, SRRM2, RABGGTA, RPS28, PELP1, DFFA,
STAU1, POLR2A, KMT2B, PTPN1, DYNC1LI2, MLF2, CCDC93, ZFAND2B, UBA6, CENPC, MAP7D1, NPTN, PKN3, OSBPL8, PAN3, RTN4, DDX52, PPP4R1, PTGES3, SF3B3, PTGES2, OGFR, HERC3, MYC, SAP30-DT,
RALGDS, MIR4722, CABIN1, PLA2G4B, TAL1, ECHS1, NUMBL, LAMTOR5-AS1, NPLOC4, CAPNS1, WDR55, SEC61A1, CLASP1, PCNT, TPD52L2, SEMA7A, U2AF2, ENTPD6, HMG20B, GBA2, MIR6846, MIR6832, UBR1, HK1, IRAK1,
CDC6, PDCD2, CTSD, TNFRSF10A, ESYT1, RNF126, GK5, RRP1, GAS6, TNRC18, SAMSN1, EBP, DHX34, IFT25, NUDT16L1, RBL1, PDXDC2P-NPIPB14P, SPAG9, IFRD1, RBM22, TMEM74B, TAF1C, STARD10, RPS6, CHKA,
PKD1, EHMT2, RNF157, FOXJ3, CCDC9, NKTR, TOX4, NUP133, TUFM, UBN2, TTC31, EI24, CYFIP1, ZNF212, IKZF1, AFTPH, DKC1, RER1, PIM3, IFI27L1, PKN1, KIAA0319L, ISL2, SPTB, UGCG,
ATP8B3, PYGL, TMEM183A, CSAG3, PTCD3, EMP3, TCF25, XBP1, ACTR3, TIMELESS, SNHG12, SCAF4, PPP4R3A, HNRNPUL2-BSCL2, RPL13, THBS3, AP1G2, CTTN, RNU2-36P, ZBED6, RILPL1, SNORD42A, MIRLET7A1HG, FAM120A, FNDC3A,
POGZ, JAG2, MYRF, NDFIP1, ZC3H7A, VBP1, DHX38, EDC3, P3H1, TKT, POMT1, TRPM4, MIR19A, ZMYND8, KHSRP, JKAMP, NPRL3, DNAJB6, TIMM50, UBE2D3, MIB2, H2AZ1, SLC30A6, TLE3, NDC80,
UPF2, ATF6B, GLMN, ZNHIT3, UBE3C, CALM3, PDCD10, OSBP, RINT1, MAPK12, PRKAA1, H2AZ2, OTUB1, PEDS1-UBE2V1, ARID1A, RPS6KB2, SNORD118, SCARNA17, CCDC18, TTLL4, LRRFIP2, ASNS, MON2, SNHG32, ST3GAL2,
USP22, DCAF4, PACSIN2, SNORD14B, TM9SF3, STK25, CNOT2, HNRNPD, LAMTOR4, MELTF, GGNBP2, SCAF11, RBM38, PKD1P3, NOP58, RBM5, PI4KA, HMGN2, ENTR1, SCARNA10, STAMBP, SFMBT2, VPS8, MIR6821, ATP6V0A1,
SLC7A5, CIB1, SRSF6, NBEAL2, TPCN1, SLC35H1, OBSCN, MFN1, TBC1D9B, RNF4, POLR3A, MUS81, NFATC2IP, ZDHHC17, MIDN, INTS14, AP2A1, IMPDH2, TSC2, PA2G4, HDAC5, GCN1, PRPSAP1, POLA1, ODC1,
WBP2, PLEKHJ1, IARS1, LIG3, SNORD111, KCNK5, DENND5A, REXO1, DDX46, KDM4B, ABI1, KLC4, ERMARD, SIPA1, SNORD1A, AKNA, SF3B2, EIF2B1, PELI1, AFDN, JPT1, BCAT2, CMC2, OSGEP, CRNDE,
SMG5, PUS7L, UBA1, CEPT1, UNKL, SHMT2, PHF10, RPL7L1, CA8, CKS2, CRELD1, ZNF598, WDR4, EYA3, POLG, RNF121, STAG3L5P-PVRIG2P-PILRB, MXD1, COG7, AKR1A1, SDE2, LIME1, TXLNG, TPR, TRAPPC3,
SYNGAP1, CFAP251, BMI1, ZFPM1, MIR4257, SNRNP40, SRP72, GANAB, ZBTB35, PHF21A, BCL2L2, RFC4, DPY19L3, TAF15, USP12, HDAC3, GP1BB, CLPTM1L, SAFB, UBE2D2, MAD1L1, ZC3H3, OXSR1, NR2F6, SMTN,
ZNF512, UROD, MARCHF7, POM121, SURF6, UCK2, PTTG1, GSE1, ARHGEF7, NPM1, FUBP1, TRIM33, TRA2B, MRPS5, KPNA6, FBXO17, NCKIPSD, DUT, SETD1B, PBXIP1, CYBA, TMEM214, HNRNPA3, NPHP3-ACAD11, NOL4L,
CWF19L1, RB1CC1, TAF11, TOM1L1, ARL8B, ATXN2L, ACACA, COPB1, ADGRL1, FUNDC2, NAPRT, THOC6, CAPRIN2, SRRT, PLXNA1, ZCCHC8, COPE, CPZ, RPLP0, CCNY, ATP11A, MLLT6, PCSK6, RPL34, PILRB,
FRRS1, DDX39A, ORC3, CKB, GIPR, SMG7, RANBP10, PCSK9, UBE2J2, TCIRG1, PACRGL, NDUFAF6, TSR1, NXF1, SMPD4P1, WDR5, ABCC4, HSF2, HNRNPAB, GORASP2, QPRT, UBP1, NFS1, STAG3L4, RCC1,
DNM1L, TFDP2, NUP98, PLEKHB2, C8orf44, PFKL, RAB3GAP2, PTTG1IP, RPS24, AP3S2, ATG16L2, CEP290, ASPM, DDX55, GDI1, GDA, HNRNPK, SMARCD2, FAM13A, CIAO1, TLK1, HLTF, ZNF160, AKT1, POLRMT,
ANKRD36C, KDM3B, GAS5, NSUN5P1, JAK2, TECR, CDC23, SNORD92, BLTP2, FNIP1, PIP4K2A, MINDY3, PSMA1, VPS52, TSPAN32, RBM8A, NCLN, RAD9A, MARCHF6, CCNG2, KDM5B, BRI3, CC2D1A, CLCN6, TUBB6,
VPS36, GRAMD4, MTA1, HNRNPU, RANBP9, TRAPPC11, SMCHD1, NME2, SEC31B, EZR, KPNA2, MAP3K4, SFSWAP, LRRC41, SMARCA4, R3HDM1, ADAR, UBE2Q1, NDUFS7, DCUN1D5, POMGNT1, FAM168B, IWS1, TBC1D22A, TCF20,
SNORD35B, HYOU1, PACS2, EPS15, NUP85, IPO13, DAXX, RECQL4, TRAPPC8, RCOR1, SLC5A6, PLEKHA4, SMC4, WDR46, PRSS53, TGFB1, NPC1, NFE2, MRPS27, VAMP2, PGD, ARRB1, KIF20A, ZFPL1, RREB1,
DERL1, YDJC, RHEB, SS18, HBA1, MATR3, NOL8, CTSZ, CCDC88B, TBL3, RHOF, IER3, ENO1, RIOK3, PSMC2, NEU1, MAGEB17-AS1, RNASEH2B, XAB2, WDR18, GTF2H4, MRPS25, PPP2R5B, THAP3, RPL11,
CRY2, TYK2, VWDE, SPPL2B, ICE2, CRTC2, SLC25A3, PPP2R5C, DBN1, E2F4, CCDC47, MDM2, SLC39A7, ILF3, ZDHHC18, CDK10, EMD, POLD1, PSMD5, TAFAZZIN, AARS1, RGS14, NUSAP1, PDE4A, PPP6R2,
CFAP410, PATL1, GGT7, SUGP2, FAM193A, YME1L1, TRIM41, AKR7A2, ADSS2, UBAP2L, YARS1, HNRNPL, UBAC1, NT5C, TET3, ACP1, KIZ, DLST, PTGES3L-AARSD1, AHCTF1, THAP7, ARMC10, FARSA, SNX9, STX16,
KIF23, VPS13D, CPED1, SNORD49B, TAPT1, CDK17, GAB3, FCHSD1, NELFA, PKM, CDC25B, PLEKHM2, C1orf174, RUVBL1, CLIC4, HSP90AB1, KLHL42, GOLGA6L9-OT1, RPL31, RXRA, SYNCRIP, ZNF782, TTLL3, ZYG11A, SBNO2,
CNTROB, UAP1L1, LRCH4, SLC67A1, NCBP2, VPS33B, NEDD1, LRIG2, LINC01089, CSE1L, MIR6840, RPL10, ANXA7, HSPA4, MIER1, ANKRD39, BUB3, PMPCB, MLLT1, KCNH2, MARS1, MAN2A2, SREBF2, PSMA4, GPI,
IL23A, ESRRB, SOD1, UBQLN1, ARPP19, HOXB3, CREBZF, MIR6824, PFKFB4, LIN7B, BHLHE40, RPL3, MTSS2, ZMIZ2, FBXL20, POLR2E, UBR5, STRN3, TPTEP2-CSNK1E, MRTO4, MIR6515, ASAH1, MCM3, PRPF19, ZNF74,
TEP1, TMEM41B, PTK2, TBX18, TLE2, CENPE, RNU2-37P, ACTR10, WRAP73, PSMD13, SAMD4B, PPDPF, AMFR, CASC3, RYBP, CWC15, GTPBP4, CTDSP2, HEXB, MRPS10, MIR6729, RHAG, HHEX, CORO7-PAM16, EEF1D,
TM9SF4, TNRC6A, BTAF1, NLRP1, MYLIP, MIR6513, DHX29, NECAB3, SNHG1, ZFTRAF1, CLK1, SNORD42B, MOV10, SFI1, MCRIP1, KNL1, MCEE, MIR6783, UBFD1, SNORD54, DCAF8, ABCA8, MAP2K7, RCC2, ZNF512B,
GARS1, PPP1R12A, MBD4, GAK, MYB, STX17, BCAT1, DHX15, USP15, ISCU, AGPS, AFF4, SLBP, KAT8, PCBP2, COASY, KLHL12, CBLB, PABPC1L, MSMO1, RPS18, PRPF6, DDI2, BCL2L12, NADK2,
MIR6758, FGFR3, LZTR1, PNPT1, HNRNPM, PVRIG2P, STK11, STXBP2, ROGDI, SNHG4, GATAD2B, TREX2, AMPD3, ARAP3, SATB2, TXNRD2, HSPD1, DDX21, KDM3A, ZC3H12A, CNST, AREL1, CD46, ATL3, FANCI,
SUCLG1, LDHA, ATP13A3, VCL, DDB1, RANGAP1, SNORD124, LRRC8D, SNORD90, PSMD3, COX7B, MPV17, GUSBP2, DLEU2, LPIN2, SNHG26, SND1, WIPF3, THOP1, PRKCSH, POR, MFSD2B, PRMT7, SCART1, ERCC6L2,
QSOX1, RAB7A, SUN1, IGF2BP1, UQCC1, FLNA, TBC1D24, SERF2, SELENOO, FAM193B, TNFRSF10B, B2M, TRIM27, SNORD4B, IPO7, BEX4, MED25, INPPL1, PPTC7, RPN2, NSUN4, RABGAP1L, MACC1, MAST2, SLC25A37,
GABRE, H3-3A, UPF3A, MED16, THOC5, CLCN7, RUSF1, XPO6, TXNL1, SRSF4, CCDC22, GALNT2, AAAS, STXBP3, ANP32A, SCFD1, CCT4, CPOX, PPWD1, EOLA2-DT, PARPBP, NSUN5P2, PMM2, TIA1, TSPAN14,
PPM1F, ICE1, RFK, ARFGEF1, NUP58, RNF44, ANKRD13A, CDC34, OTUD3, HADHB, UBALD1, KDM5A, POLE, ARG2, MORF4L2, STRIP2, TTLL12, MAPK8IP3, RANBP3, GRINA, ACADVL, HJURP, RBM17, NCAPH2, VPS25,
PIK3C3, MAEA, MELTF-AS1, STK24, SNORD91B, ADAM17, MED13L, UTP11, SPCS2, HMGXB3, ZFYVE27, FRMPD2B, ID1, HDAC8, DEF8, NECTIN2, SNORD91A, SNORD49A, IVNS1ABP, RHBDF1, TUBG1, SLC29A1, NUP50, KANSL1, SAPCD1,
PPP1R13L, EPRS1, NADK, HAUS8, RNF10, TPM4, C8orf44-SGK3, BRAT1, DPY30, FUS, ANKLE2, WARS2-AS1, RNU2-4P, POLD2, CFAP119, PLCG1, CDK5RAP3, LARS1, NCOR1, TBX1, AGTPBP1, FMC1-LUC7L2, TPST2, SCARF1, THOC1,
SLC26A6, SLC25A25-AS1, SMAD6, CNN2, ACD, RUSC1, YY1AP1, HMGCS1, RPLP2, UBXN8, STIM1, ARFGAP2, CNOT6L, DYRK1A, PRKAR2B, MAPK15, THUMPD2, EIF3E, ZFAND1, CDC45, ZNF207, CORO7, EXD3, FASTK, MBNL1,
TUBB4B, MECP2, KPNA4, CARS1, USP33, UBE4B, DDOST, DNAJC6, COPZ1, TJP2, SEMA6B, DGCR2, MIR17HG, ZNF138, NAT10, RELT, SEC14L1, YIPF2, RPS9, MIR3620, RPL38, HBP1, LMNA, CCNL2, BRD9,
SNORD46, RECQL5, ADAMTSL4, ECPAS, GTF2I, SRSF5, SNORD121A, SLC35E2B, NRBP1, HDAC4, WIPI2, STRBP, EIF4G1, PDK1, WHRN, ACTR1B, RNPEPL1, MED23, PTPN23, CD99P1, PLEKHA2, ATP1A1, LONP1, SF3B1, TMEM165,
LARP4, U2AF1L4, DMTF1, LIMD1, EXOSC7, RPS2, ATF2, NAA40, TMEM248, MVD, CXXC1, SHROOM1, MAPRE3, MBD1, APLP2, HPS1, PRPF8, USP20, NEURL4, PHIP, BRD8, PDIA5, EPHB4, ACAP3, MTRF1,
NNT, MICALL2, SARNP, UQCRC1, MTOR, RANBP1, ATXN7, RETREG2, RPL37, KPNB1, PNPLA2, RAB11B, OXA1L, PSME2, STRADA, NUTF2, JUP, NDC1, WDR59, STXBP5, SQLE, TMC6, TLE5, CTU2, PDXK,
BTF3, MBOAT2, FAM199X, TAGLN2, ERGIC2, KMT2D, SMG1, THRAP3, PSMD12, SNORD16, RRP12, ASIC4, SLC43A3, KIF18B, PPP2R5E, MAP3K6, SRPRA, ECHDC1, PHF5A, ZNF775, RNPS1, OSBPL2, MAGED2, CRACR2B, KIFC1,
PGM3, TRIM28, FKBP2, ITPRID2, SNORD70, PRP4K, VPS13A, PTGFRN, BAP1, KDM2A, AZIN1, NOP2, TMEM94, TMEM276-ZFTRAF1, TRIP6, GPATCH2L, TCP1, TBCK, VIRMA, PCID2, EXOC3L4, CYP51A1, EPN1, SPTLC2, SLC35D1,
UBXN2A, HSP90B1, ASH2L, SNORD61, ADAM15, H2BC11, SLC44A4, CAP1, STT3A, BANP, TNKS, TRIR, P3H3, ISYNA1, EEF1AKMT2, WHAMM, SNAP23, AGAP3, OSBPL3, DYNC1H1, OAT, NOC2L, SLC25A17, MMP17, SLX9,
AKAP8, TRRAP, NUP210, UBE3B, FNBP4, NDRG1, LUC7L, MTA2, METAP1, PLXNA3, CYB5B, GLUL, ST6GALNAC6, GPBP1, COP1, DDX42, ZBTB48, PLIN3, TBC1D10B, NFATC3, HOXB5, PTPRA, SARS1, CHFR, ACRBP,
SURF4, PIK3C2A, CEP135, COLGALT2, MIR6892, ARID3A, SEC24C, KLHDC8B, FLOT2, RTL10, SMC6, OTUD5, OSBPL7, KDM6A, SMIM29, USP3, UBE2Q2P1, SCAMP4, RMND5B, ERO1A, ARHGEF11, DNMT3B, TSC22D4, SACK1A, PABPC4,
RASGRP4, PIAS3, ALDOC, KLK1, SNRNP48, FIP1L1, GLYR1, EEF1E1-BLOC1S5, UCHL5, SCAF8, SESN2, MXD3, RCL1, CD81, ATP6V0C, TRAP1, FMNL1, OGDH, MBTPS1, MIR6789, DDX23, CAD, ILK, SYNJ1, LRP5,
ITPA, SNHG25, CDC73, SYNGR2, PRKCI, KIF18A, COG8, LETM1, SLC6A8, PPP1R35, TANGO2, FLNB, MGAT4B, NABP1, TTC3, ABHD5, PROSER3, SLC25A1, IKBKB, ADSL, EIF3B, IPO5, YPEL3, COG3, WEE1,
ETF1, HIRA, HIF1A, PFKP, ANLN, ROR2, MCU, TECPR1, RBM42, CDC27, ARHGDIA, UGGT1, HIP1R, PTDSS2, PPP6R3, RNU2-23P, RPL5, HNRNPA2B1, SPATS2, CRKL, CHMP1A, UNK, APOE, MCL1, GFPT1,
LRP12, LTN1, SBNO1, ALG13, BMP1, EMC1, USP48, ATP6V1G2-DDX39B, OAZ1, SIRT7, UBAP2, N4BP2L2, RAB24, HSP90AA1, METTL22, UTP18, CNOT6, HPS4, LRPAP1, C1orf35, RARS1, ARAF, TNFAIP2, SEM1, TMEM43,
NEK9, HEMK1, HDGFL2, ARRDC3, SMC3, PRICKLE3, FSCN1, SARAF, XRN2, UQCRH, WASF2, BSG, SUGT1, DDX11, COL18A1, L3MBTL1, PLCXD1, DHRS2, SPEN, BTNL9, VARS2, POLE2, SEC23B, LAMB1, PLCD1,
RFC2, PIK3CA, AXIN1, CPSF7, TRA2A, ANAPC2, CHPT1, ANKFY1, RC3H2, KIF4A, SET, MAPK6, RPL22, PPP1R2, MCM5, STT3B, SRPK2, RBM23, MEMO1, PCGF3, B4GALT3, IDH3G, RPL22L1, CEP43, MRPL38,
TIMM23B-AGAP6, VDAC2, NACA, WRN, LEPR, TRUB2, TIMM23B, NSUN6, ERI3, ACSF3, WDHD1, PRPF31, RPS6KA1, CBX1, PKN2, CSNK1E, CCNT2, ADAM9, SECISBP2, SLC20A1, GIGYF1, ACTB, CFL1, PDCD6, LTBP4,
PIK3CD, WDR13, RAPGEF6, NOL7, ANKRD27, POLR3E, FAM178B, EIF4A2, ESPN, SCD, MAN2C1, KCTD9, BIN3, ARHGAP4, ATG13, CGGBP1, RPS6KA4, DNAJC7, RPS11, FAM76B, RHOA, CDT1, WDR45, EHMT1, TONSL,
PCGF1, PNISR, SCAP, SNORD28, HSPA9, GUSB, MIR1237, UTP6, LAPTM4A, NICN1, SCYL1, SLC11A2, POLA2, YBX1, CDAN1, STK40, STX6, FRMD8, EWSR1, PLOD3, PPP2R3B, SNHG19, PLEC, KLHL24, GPCPD1,
TMEM168, DMXL2, MRPL27, SECISBP2L, USB1, USP25, CBX4, HP1BP3, ZDHHC8, MDK, CSTF3, ZFYVE28, DEAF1, GMPR, SREK1, RAP1GAP, DCUN1D1, RSKR, MAP3K5, MUC20-OT1, SNHG3, SLC26A1, CD2AP, BMP2K, ARFIP2,
CCT2, USP9X, ARL8A, STK38, MED13, REV3L, DNAJB1, EIF2B5, PRMT3, PRMT1, NDOR1, HMGN1, NUDT22, KIAA1191, DHRS3, SNU13, CLSTN3, SYVN1, LPCAT1, SOS1, KIF13A, AP4B1, DCTN4, NSD3, SIDT2,
TMEM9, ARID4A, AP2B1, GABPA, SNAI1, BLTP1, USP47, ADD2, CSAD, ZNFX1, LARP4B, SLC38A2, SNORA74C-2, CMC1, KLHDC10, LRRC40, HEATR1, MARK3, MSH5, CYC1, TNKS2, TOP1, TMEM268, CEP170, MSI2,
GTPBP6, MAP4K2, TBC1D20, ZC3H11A, EML2, PFAS, NCAPH, PRPF40A, TXNIP, DCAF12, PTPN18, SRSF10, RPAIN, CFH, UPF1, P4HA1, SORBS1, UBXN6, WASH3P, RSRP1, ANKRD36B, OSBPL5, PTPRS, PTBP1, MPHOSPH9,
DNM2, SUPT5H, NEBL, SLC7A11, SNORD14C, NUDC, MIR223HG, MAST3, PSMB7, TBC1D17, SNRPB, PPP2CA, YWHAZ, ELAPOR2, CLTC, SCARNA9, TBPL1, RAB40C, TBC1D2B, TOP1MT, LPCAT4, SNX8, MIR3064, TUBA1B, ORC4,
NUP160, ABHD16A, PHKA1, STX5, NEK7, API5, XRCC6, SPTLC1, MARK2, WDR43, VDAC3, ATF6, COMMD4, BZW1, CTNNB1, SAT2, CEP95, CCNL1, FLYWCH1, PPIP5K2, UBE2I, AGTRAP, DNAAF5, TLCD4, IFT172,
SNHG16, BCL7A, EEF1A1, MIR7111, SNX13, PSRC1, TMEM276, TAOK2, STIL, LYL1, CCAR1, SEC16A, ACADM, CC2D1B, UQCRC2, MBD6, PHKB, SNORD48, SART3, TPX2, NOL6, ARHGEF25, ZNF432, RFWD3, TBL1X,
DDIT3, HIC2, PRDX6, PLA2G6, ARFGAP1, RNF24, TMEM161A, PPARD, FKBP8, BRIP1, CYB561A3, MRPL16, SLC71A2, ZMYND19, SLC35F5, PPP2R5A, RNU2-59P, NDUFV2, ANKRD36, BRD2, DNAJC9, CDC50A, LINC00838, NET1, SIRAL2,
ZNF316, ETNK1, CARM1, FECH, JARID2, ICAM5, DDAH2, RNF115, PITPNM1, EDC4, LRPPRC, WASH9P, SH3GLB1, TCF3, WSB1, RAPGEF2, DGKD, SEC24B, RAP1B, QARS1, CBX3, GPR162, AUH, DTYMK, RAB4B-EGLN2,
RAB11A, FCGR2A, TNFRSF12A, POC1A, HMGB2, ADRM1, RBCK1, EPB41, RBM33, GNPTG, PDE4DIPP2, RPS12, CARD19, GNRH1, UBXN1, SDF4, COPG1, ECT2, IST1, BRCC3, FURIN, ZFR, XYLB, SNORD37, CDK16,
COPA, ARHGAP21, LSS, NDUFS2, TMEM135, RPA1, NAXD, KMT5B, RASA2, TSNAX-DISC1, FAM91A1, ILF2, EXOSC10, CRAMP1, MACF1, CEP85, ERGIC1, GRAP2, NCBP3, DIPK1B, PTBP3, RIF1, FDFT1, SRP54, TASOR2,
CIRBP, RPS13, LMAN2, RFC1, MTMR3, PRR13, CMBL, ATP11B, AKR1C1, COQ8A, USP36, FCHO1, RNF220, STAM, NAPG, AP2A2, OPLAH, VPS51, DDR1, SPC24, UBTF, SLC30A10, EP400, SCARNA2, NCAPD2,
IQSEC1, ESS2, RNU6-9, USP24, SDF2L1, EIF5, FMNL1-DT, HERC2, B4GALT2, HELZ, HEXD, WDR37, ITGB1, FBRS, TUT1, PDF, APRT, TENT2, CEP192, MSH5-SAPCD1, EIF1B, RPL18, PI4KAP2, PHRF1, FLOT1,
CSNK1D, SUPV3L1, UBE2V1, ACTG1, NFAT5, CCT6A, HMBS, SMPD4, MYBL2, MKRN1, TRIM25, INSIG1, RNF123, WDR11, SNORD1B, GATA2, CDC14A, ZNF276, DHCR7, SNRPG, COQ4, TEX2, TTC14, SNORD72, POLR2H,
PPIG, STX16-NPEPL1, IGSF8, BLTP3A, RPL9, PAICS, SERPINH1, RNF5, CD2BP2, G3BP2, UBE2G2, DOLPP1, HMBOX1, ITCH, PDCD11, RAB27A, MPPE1, MIR6769A, RAB3IL1, PRPF38B, NRDC, CLK3, CNBP, GCLM, ATP13A1,
CAMK2G, SNORD11, HNRNPF, CAPN15, NME3, SLC27A5, HDAC10, MYL4, SPCS3, SS18L1, IRF3, PSMB1, SLC25A10, SNHG30, GBGT1, NDUFS8, PAFAH1B1, LMO2, JPT2, ATPAF2, PTK2B, EIF2AK1, UBA5, OR51B5, EIF1,
ANKRD17, BRAP, CPNE1, TOP2A, FASN, ALOX5, PSMD11, SAT1, NUP88, COX5B, SNORA74A, TPI1, CTNND1, KANSL3, FIBP, FUBP3, DRC4, SPHK1, ATL2, BBS4, FHIP2B, DGAT1, CSRNP1, ANK1, ATP2B1,
TTC38, TPP2, VEGFB, PHC3, PSMC5, MYO18A, NELFCD, TNNI3, NUBP2, TMCO1, GTF3C1, MKLN1, PUM2, ACSS2, HK2, NFYA, YTHDC1, EZH2, RPS7, NME1-NME2, RNF145, CYB5R1, MADD, ATP1B3, LDLR,
RNU2-61P, NFRKB, RASA1, DAZAP1, FDXR, PRAME, MIR4639, UAP1, PSMA2, NBAS, OVOL2, PTOV1, UBE3A, KAT6A, FCHO2, PNP, D2HGDH, RAB18, PKP3, TELO2, STAT3, DPP7, TXNDC12, MTG1, ESRRA,
CSTF2, HDAC1, TRIM65, METTL17, SEC13, BRF1, MC1R, GSTP1, SRPK1, BRCA1, LZTS2, RNU6-36P, UROS, PLEKHH3, PPME1, RPS25, INCENP, COPB2, CDC16, SLK, NMU, BAG1, MKNK2, GORASP1, SNRNP200,
HECTD4, PEX6, SSU72, ATAD2, ARF4, POFUT2, GDF15, ZMYM2, FXR1, CHD4, ATAD3B, CALR, PPOX, TAF1D, DLG5, MYL6, PDCD6IP, RASA3, PHB2, RNF40, UBR3, TMEM245, TRMU, PMF1, NAT9,
ZFC3H1, ANXA2, SLC19A1, LMAN1, HCN2, INTS10, OGA, DDX39B, FLCN, SENP7, ODR4, ARPIN-AP3S2, PHPT1, NOTUM, ALAS2, REXO5, MAST1, TNFSF9, LINC01666, PDXDC1, MAP4K3, GNL3, UBE2O, SNRNP25, THOC2,
MAP2K2, IQGAP3, MORF4L1, TOP6BL, MRRF, ASAP1, PRKAB1, NUDT21, STARD7, ZNF146, ANAPC11, MIR6859-4, KIF20B, HAUS7, SCRN2, SUZ12P1, KIF22, SYMPK, TARDBP, MAP4, ZFAS1, NCOA4, CISH, PHF19, WTAP,
CMTR1

RNA-binding protein and cell line: SF3B4 K562
